Organism: Caenorhabditis elegans
Source: WormEnrichr library GO Molecular Function AutoRIF
Set type: genes linked to the term through PubMed papers that mention both

Genes (151):
snx-3, unc-5, let-60, act-5, pak-1, ced-7, lin-17, eat-3, fem-2, rbg-3, srbc-64, ehbp-1, mpz-1, eipr-1, dat-1, eri-1, dyf-11, ced-1, vab-8, arf-6, cdc-42, kri-1, grk-2, mrp-1, chdp-1,
rin-1, chw-1, abi-1, unc-13, unc-11, flcn-1, daf-2, rhgf-2, dop-3, sbp-1, mig-14, tgn-38, ect-2, ced-4, sid-5, sem-5, sid-2, rab-3, dop-1, rabx-5, vps-45, glr-1, lbp-8, cccp-1, pde-4,
goa-1, cat-4, rga-2, ced-10, aex-6, max-2, kgb-1, igdb-2, ced-3, exoc-8, rme-4, dapk-1, pdr-1, K07C5.2, daf-16, Y54E10BR.2, rme-6, tub-1, cav-1, ced-5, sec-8, arf-1, gon-2, vang-1, cam-1,
syx-4, dma-1, rab-6.1, lmp-1, rbf-1, wve-1, lin-18, unc-77, hpo-30, atfs-1, ral-1, unc-6, egl-10, egl-8, unc-40, tbc-10, egl-30, unc-108, rei-1, mrck-1, ced-12, ced-2, ric-8, sdpn-1, rsf-1,
unc-116, nduf-7, evl-20, lin-45, sand-1, rabs-5, rab-10, vps-41, rho-1, mel-11, lgg-1, agef-1, rab-6.2, toca-1, nrf-5, sid-3, ced-6, F46C5.9, par-6, unc-73, mig-2, rme-1, C56E6.2, rab-5, dyn-1,
sax-3, ric-19, ina-1, mom-5, toca-2, let-502, slt-1, rab-35, jun-1, sli-1, unc-115, rab-7, nca-2, gtl-2, lig-4, sid-1, uig-1, gck-1, tbc-2, eral-1, aex-3, mlk-1, spv-1, arl-8, srbc-66,
pkc-3

Gene list: small GTPase binding (GO:0031267)
